# Endoplasmic reticulum class i alpha-mannosidases (ERMANI)

Organism: Drosophila melanogaster
Source: FlyBase gene groups

Members (1):
- alpha-Man-Ib (alpha-Mannosidase class I b)

Identifier: FBgg0000851
Parent terms: subgroup of Class i alpha-mannosidases (GH47)
